Organism: Homo sapiens
Source: Harmonizome dataset PFOCR Pathway Figure Associations 2023
Set type: pathway

Genes (7):
ATR CDK1 CDK2 DUSP5 HBEGF MDM2 PTEN

Set: PMC2696318__F5
ROLES OF THE RAF/MEK/ERK PATHWAY IN CELL GROWTH, MALIGNANT TRANSFORMATION AND DRUG RESISTANCE (Pathway Figure Optical Character Recognition, )
Study: PMC2696318
Link: https://pfocr.wikipathways.org/figures/PMC2696318__F5.html
